Organism: Dictyostelium discoideum
Source: Gene Ontology annotations
Aspect: molecular function
Evidence codes: IDA direct assay; IPI physical interaction

Genes annotated directly (4):
- calA (hypothetical protein): enables, IDA PMID:21671662
- carmil (leucine-rich repeat-containing protein): enables, IDA PMID:11425877
- DDB_G0289563 (calcium-binding EF-hand domain-containing protein): enables, IDA PMID:21671662
- mlcB (myoB light chain): enables, IPI with myoB PMID:16415352

Further genes annotated to more specific terms (4):
abpE-1 abpE-2 proA proB

GO term: myosin I binding
Binding to a class I myosin; myosin I heavy chains are single-headed, possess tails of various lengths, and do not self-associate into bipolar filaments.
Identifier: GO:0017024
Parent terms: is a myosin binding
Child terms with annotated genes: myosin I heavy chain binding (4)
